# myoblast fate commitment

Organism: Homo sapiens
Source: miEAA, miRPathDB GO Biological process mature

microRNAs (1):
hsa-miR-324-5p
